Organism: Macaca mulatta
Source: Gene Ontology annotations
Aspect: biological process
Evidence codes: IBA biological aspect of ancestor; IEA electronic annotation

Genes annotated directly (2):
- LRWD1 (leucine rich repeats and WD repeat domain containing 1): involved in, IBA; IEA
- NIPBL (NIPBL cohesin loading factor): involved in, IBA

Genes annotated directly: involved in, IEA (7):
- PARP1 (poly(ADP-ribose) polymerase 1)
- H1-5 (H1.5 linker histone, cluster member)
- RUVBL2 (RuvB like AAA ATPase 2)
- MACROH2A1 (macroH2A.1 histone)
- WBP2 (WW domain binding protein 2)
- CTCFL (CCCTC-binding factor like)
- MACROH2A2 (macroH2A.2 histone)

GO term: establishment of protein localization to chromatin
The directed movement of a protein to a part of a chromosome that is organized into chromatin.
Identifier: GO:0071169
Synonyms: establishment of protein localisation to chromatin
Parent terms: is a establishment of protein localization to chromosome
